esophagus squamous cell carcinoma
Xenopus laevis, Alliance of Genome Resources disease annotations

An esophageal carcinoma that derives from epithelial squamous cells located in the esophagus.

Identifier: DOID:3748
Synonyms: esophageal squamous cell carcinoma; oesophagus squamous cell carcinoma; SCC of esophagus; SCC of oesophagus; squamous cell carcinoma of esophagus
Parent terms: is a esophageal carcinoma; is a squamous cell carcinoma; is a Aerodigestive Tract Squamous Cell Carcinoma
Evidence codes: IEA electronic annotation

Associated genes (159):
- akt1.L: marker via orthology, IEA based on AKT1 (Hsa)
- akt1.S: marker via orthology, IEA based on AKT1 (Hsa)
- atm.L: marker via orthology, IEA based on ATM (Hsa)
- axin1.L: marker via orthology, IEA based on AXIN1 (Hsa)
- axin1.S: marker via orthology, IEA based on AXIN1 (Hsa)
- azin1.L: implicated via orthology, IEA based on AZIN1 (Hsa)
- azin1.S: implicated via orthology, IEA based on AZIN1 (Hsa)
- bmi1.L: marker via orthology, IEA based on BMI1 (Hsa)
- bmi1.S: marker via orthology, IEA based on BMI1 (Hsa)
- bmp6.L: marker via orthology, IEA based on BMP6 (Hsa)
- bmp6.S: marker via orthology, IEA based on BMP6 (Hsa)
- brca1.L: implicated via orthology, IEA based on BRCA1 (Hsa)
- brca2.L: implicated via orthology, IEA based on BRCA2 (Hsa)
- ca12.L: marker via orthology, IEA based on CA12 (Hsa)
- calr.L: implicated via orthology, IEA based on CALR (Hsa)
- calr.S: implicated via orthology, IEA based on CALR (Hsa)
- casp8.L: marker via orthology, IEA based on CASP8 (Hsa)
- cbx8.L: marker via orthology, IEA based on CBX8 (Hsa)
- cbx8.S: marker via orthology, IEA based on CBX8 (Hsa)
- cdkn2b.L: implicated via orthology, IEA based on CDKN2B (Hsa)
- cdkn2b.S: implicated via orthology, IEA based on CDKN2B (Hsa)
- chrna5.L: marker via orthology, IEA based on CHRNA5 (Hsa) | implicated via orthology, IEA based on CHRNA5 (Hsa)
- chrna5.S: marker via orthology, IEA based on CHRNA5 (Hsa) | implicated via orthology, IEA based on CHRNA5 (Hsa)
- chrna7.L: marker via orthology, IEA based on CHRNA7 (Hsa) | implicated via orthology, IEA based on CHRNA7 (Hsa)
- chrna7.S: implicated via orthology, IEA based on CHRNA7 (Hsa) | marker via orthology, IEA based on CHRNA7 (Hsa)
- chrnb4.L: marker via orthology, IEA based on CHRNB4 (Hsa)
- chrnb4.S (cholinergic receptor, nicotinic beta 4 S homeolog): marker via orthology, IEA based on CHRNB4 (Hsa)
- clptm1l.S: marker via orthology, IEA based on CLPTM1L (Hsa) | implicated via orthology, IEA based on CLPTM1L (Hsa)
- col14a1.L: implicated via orthology, IEA based on COL14A1 (Hsa)
- col14a1.S: implicated via orthology, IEA based on COL14A1 (Hsa)
- cxcl8a.L: marker via orthology, IEA based on CXCL8 (Hsa)
- cxcl8a.S: marker via orthology, IEA based on CXCL8 (Hsa)
- cxcr4.L: marker via orthology, IEA based on CXCR4 (Hsa)
- cxcr4.S: marker via orthology, IEA based on CXCR4 (Hsa)
- cyp1a1.L: implicated via orthology, IEA based on CYP1A1 (Hsa)
- cyp1a1.S: implicated via orthology, IEA based on CYP1A1 (Hsa)
- cyp24a1.L: implicated via orthology, IEA based on CYP24A1 (Hsa)
- cyp24a1.S: implicated via orthology, IEA based on CYP24A1 (Hsa)
- dab2ip.L (DAB2 interacting protein L homeolog): marker via orthology, IEA based on DAB2IP (Hsa)
- dab2ip.S: marker via orthology, IEA based on DAB2IP (Hsa)
- dcc.L: implicated via orthology, IEA based on DCC (Hsa)
- dcc.S: implicated via orthology, IEA based on DCC (Hsa)
- dpp4.L: marker via orthology, IEA based on DPP4 (Hsa)
- dpp4.S: marker via orthology, IEA based on DPP4 (Hsa)
- efnb2.L: marker via orthology, IEA based on EFNB2 (Hsa)
- efnb2.S: marker via orthology, IEA based on EFNB2 (Hsa)
- egfr.L: marker via orthology, IEA based on EGFR (Hsa)
- egfr.S: marker via orthology, IEA based on EGFR (Hsa)
- ehmt1.L: marker via orthology, IEA based on EHMT1 (Hsa)
- ehmt1.S: marker via orthology, IEA based on EHMT1 (Hsa)
- ehmt2.L: marker via orthology, IEA based on EHMT2 (Hsa)
- epb41l3.L: implicated via orthology, IEA based on EPB41L3 (Hsa)
- ephb4.L: marker via orthology, IEA based on EPHB4 (Hsa)
- ephb4.S: marker via orthology, IEA based on EPHB4 (Hsa)
- erbb4.L: marker via orthology, IEA based on ERBB4 (Hsa) | implicated via orthology, IEA based on ERBB4 (Hsa)
- erbb4.S: marker via orthology, IEA based on ERBB4 (Hsa) | implicated via orthology, IEA based on ERBB4 (Hsa)
- ercc1.L: marker via orthology, IEA based on ERCC1 (Hsa)
- ezh2.L: marker via orthology, IEA based on EZH2 (Hsa)
- ezh2.S: marker via orthology, IEA based on EZH2 (Hsa)
- fanca.L (FA complementation group A L homeolog): implicated via orthology, IEA based on FANCA (Hsa)
- fap.L (fibroblast activation protein alpha L homeolog): marker via orthology, IEA based on FAP (Hsa)
- fat1.L: implicated via orthology, IEA based on FAT1 (Hsa)
- fat1.S (FAT atypical cadherin 1 S homeolog): implicated via orthology, IEA based on FAT1 (Hsa)
- fes.L: implicated via orthology, IEA based on FES (Hsa)
- fes.S: implicated via orthology, IEA based on FES (Hsa)
- fgfr4.L: implicated via orthology, IEA based on FGFR4 (Hsa)
- fgfr4.S: implicated via orthology, IEA based on FGFR4 (Hsa)
- foxa1.L: implicated via orthology, IEA based on FOXA1 (Hsa)
- foxa1.S: implicated via orthology, IEA based on FOXA1 (Hsa)
- fubp1.L: marker via orthology, IEA based on FUBP1 (Hsa)
- fubp1.S: marker via orthology, IEA based on FUBP1 (Hsa)
- gpx3.L (glutathione peroxidase 3 L homeolog): implicated via orthology, IEA based on GPX3 (Hsa)
- gpx3.S: implicated via orthology, IEA based on GPX3 (Hsa)
- grb7.L: marker via orthology, IEA based on GRB7 (Hsa)
- grb7.S: marker via orthology, IEA based on GRB7 (Hsa)
- gstm1.S: implicated via orthology, IEA based on GSTM1 (Hsa)
- gstp1.L: implicated via orthology, IEA based on GSTP1 (Hsa)
- gstt1.L: implicated via orthology, IEA based on GSTT1 (Hsa)
- hoxb7.L: marker via orthology, IEA based on HOXB7 (Hsa)
- hoxb7.S: marker via orthology, IEA based on HOXB7 (Hsa)
- htra1.L: marker via orthology, IEA based on HTRA1 (Hsa)
- htra1.S: marker via orthology, IEA based on HTRA1 (Hsa)
- idh2.L: implicated via orthology, IEA based on IDH2 (Hsa)
- idh2.S: implicated via orthology, IEA based on IDH2 (Hsa)
- jak2.L: marker via orthology, IEA based on JAK2 (Hsa)
- jak2.S (Janus kinase 2 (a protein tyrosine kinase) S homeolog): marker via orthology, IEA based on JAK2 (Hsa)
- junb.L: marker via orthology, IEA based on JUNB (Hsa)
- junb.S: marker via orthology, IEA based on JUNB (Hsa)
- kat2b.L: marker via orthology, IEA based on KAT2B (Hsa)
- kat2b.S (K(lysine) acetyltransferase 2B S homeolog): marker via orthology, IEA based on KAT2B (Hsa)
- kdm4c.L: implicated via orthology, IEA based on KDM4C (Hsa) | marker via orthology, IEA based on KDM4C (Hsa)
- kdm4c.S: implicated via orthology, IEA based on KDM4C (Hsa) | marker via orthology, IEA based on KDM4C (Hsa)
- kdm5b.L: marker via orthology, IEA based on KDM5B (Hsa)
- kdm5b.S: marker via orthology, IEA based on KDM5B (Hsa)
- kdm6a.L: marker via orthology, IEA based on KDM6A (Hsa) | implicated via orthology, IEA based on KDM6A (Hsa)
- kdm6a.S: implicated via orthology, IEA based on KDM6A (Hsa) | marker via orthology, IEA based on KDM6A (Hsa)
- kmt2c.L: implicated via orthology, IEA based on KMT2C (Hsa)
- kmt2c.S: implicated via orthology, IEA based on KMT2C (Hsa)
- kmt2d.L: implicated via orthology, IEA based on KMT2D (Hsa)
- kmt2d.S: implicated via orthology, IEA based on KMT2D (Hsa)
- lzts1.L: implicated via orthology, IEA based on LZTS1 (Hsa)
- lzts1.S: implicated via orthology, IEA based on LZTS1 (Hsa)
- map3k1.L: implicated via orthology, IEA based on MAP3K1 (Hsa)
- map3k1.S: implicated via orthology, IEA based on MAP3K1 (Hsa)
- mbd4.L: implicated via orthology, IEA based on MBD4 (Hsa)
- mgmt.L (O-6-methylguanine-DNA methyltransferase L homeolog): implicated via orthology, IEA based on MGMT (Hsa)
- mgmt.S (O-6-methylguanine-DNA methyltransferase S homeolog): implicated via orthology, IEA based on MGMT (Hsa)
- mlh1.S: implicated via orthology, IEA based on MLH1 (Hsa)
- mmp14.L: marker via orthology, IEA based on MMP14 (Hsa)
- mmp14.S: marker via orthology, IEA based on MMP14 (Hsa)
- mmp2.S: marker via orthology, IEA based on MMP2 (Hsa)
- mmp9.2.L: marker via orthology, IEA based on MMP9 (Hsa)
- mmp9.2.S: marker via orthology, IEA based on MMP9 (Hsa)
- mmp9.S: marker via orthology, IEA based on MMP9 (Hsa)
- msh2.L: implicated via orthology, IEA based on MSH2 (Hsa)
- pagr1.L: marker via orthology, IEA based on PAGR1 (Hsa)
- pagr1.S: marker via orthology, IEA based on PAGR1 (Hsa)
- pbx3.L: marker via orthology, IEA based on PBX3 (Hsa)
- pbx3.S: marker via orthology, IEA based on PBX3 (Hsa)
- ptch1.L: marker via orthology, IEA based on PTCH1 (Hsa)
- ptch1.S: marker via orthology, IEA based on PTCH1 (Hsa)
- ptprt.L: implicated via orthology, IEA based on PTPRT (Hsa)
- ptprt.S: implicated via orthology, IEA based on PTPRT (Hsa)
- rictor.L: implicated via orthology, IEA based on RICTOR (Hsa) | marker via orthology, IEA based on RICTOR (Hsa)
- rictor.S: implicated via orthology, IEA based on RICTOR (Hsa) | marker via orthology, IEA based on RICTOR (Hsa)
- runx1.L: implicated via orthology, IEA based on RUNX1 (Hsa)
- runx1.S: implicated via orthology, IEA based on RUNX1 (Hsa)
- runx2.L: marker via orthology, IEA based on RUNX2 (Hsa)
- runx2.S (RUNX family transcription factor 2 S homeolog): marker via orthology, IEA based on RUNX2 (Hsa)
- runx3.L: marker via orthology, IEA based on RUNX3 (Hsa)
- runx3.S: marker via orthology, IEA based on RUNX3 (Hsa)
- setd5.L (SET domain containing 5 L homeolog): marker via orthology, IEA based on SETD5 (Hsa)
- setd5.S: marker via orthology, IEA based on SETD5 (Hsa)
- slc16a10.L: marker via orthology, IEA based on SLC16A10 (Hsa)
- slc16a10.S: marker via orthology, IEA based on SLC16A10 (Hsa)
- slc1a5.L: marker via orthology, IEA based on SLC1A5 (Hsa)
- slc1a5.S: marker via orthology, IEA based on SLC1A5 (Hsa)
- slc7a5.L: marker via orthology, IEA based on SLC7A5 (Hsa)
- slc7a5.S (solute carrier family 7 member 5 S homeolog): marker via orthology, IEA based on SLC7A5 (Hsa)
- socs1.L: marker via orthology, IEA based on SOCS1 (Hsa)
- socs1.S: marker via orthology, IEA based on SOCS1 (Hsa)
- spen.L: implicated via orthology, IEA based on SPEN (Hsa)
- spen.S: implicated via orthology, IEA based on SPEN (Hsa)
- sult1a1.S: implicated via orthology, IEA based on SULT1A1 (Hsa)
- tap2.L: marker via orthology, IEA based on TAP2 (Hsa)
- tert.L: implicated via orthology, IEA based on TERT (Hsa)
- tet2.L: implicated via orthology, IEA based on TET2 (Hsa) | marker via orthology, IEA based on TET2 (Hsa)
- tet2.S: implicated via orthology, IEA based on TET2 (Hsa) | marker via orthology, IEA based on TET2 (Hsa)
- tet3.L: marker via orthology, IEA based on TET3 (Hsa)
- tet3.S: marker via orthology, IEA based on TET3 (Hsa)
- tgfbr2.L: implicated via orthology, IEA based on TGFBR2 (Hsa)
- tgfbr2.S: implicated via orthology, IEA based on TGFBR2 (Hsa)
- tp53.L: implicated via orthology, IEA based on TP53 (Hsa)
- tp53.S: implicated via orthology, IEA based on TP53 (Hsa)
- wrap53.L: marker via orthology, IEA based on WRAP53 (Hsa)
- xpo1.L: marker via orthology, IEA based on XPO1 (Hsa)
- xpo1.S: marker via orthology, IEA based on XPO1 (Hsa)
- xrcc1.L: implicated via orthology, IEA based on XRCC1 (Hsa)
- xrcc1.S (X-ray repair complementing defective repair in Chinese hamster cells 1 S homeolog): implicated via orthology, IEA based on XRCC1 (Hsa)
